neurodevelopmental disorder with hypotonia, stereotypic hand movements, and impaired language
Homo sapiens, Rat Genome Database disease ontology annotations

An autosomal dominant intellectual developmental disorder that is characterized by global developmental delay with hypotonia, poor motor development with limited walking, impaired intellectual development with poor or absent speech, and behavioral abnormalities and that has material basis in an autosomal dominant mutation of the MEF2C gene on chromosome 5q14.3.

Identifier: DOID:0070050
Synonyms: autosomal dominant mental retardation 20; INTELLECTUAL DISABILITY, STEREOTYPIC MOVEMENTS, EPILEPSY, AND/OR CEREBRAL MALFORMATIONS; MEF2C-related condition; MEF2C-related disorder; Mental retardation, stereotypic movements, epilepsy, and/or cerebral malformations; MRD20
Parent terms: is a autosomal dominant intellectual developmental disorder; is a epilepsy; is a stereotypic movement disorder; is a Muscle Hypotonia; is a speech disorder
Evidence codes: IAGP association of genotype and phenotype

Genes annotated directly (2):
- FAM13A (family with sequence similarity 13 member A): IAGP from ClinVar PMID:25741868
- MEF2C (myocyte enhancer factor 2C): IAGP from ClinVar; IAGP from OMIM; IAGP from ClinVar PMID:15735306; 14 more
